# GOMF_PHOSPHATASE_INHIBITOR_ACTIVITY

Organism: Mus musculus
Source: MSigDB 2026.2.Mm, GO molecular function

phosphatase inhibitor activity

Members (52):
- Uri1 (URI1, prefoldin-like chaperone)
- Bod1 (biorientation of chromosomes in cell division 1)
- Arpp19 (cAMP-regulated phosphoprotein 19)
- Ppp1r14bl (protein phosphatase 1, regulatory inhibitor subunit 14B like)
- Ppp1r14c (protein phosphatase 1, regulatory inhibitor subunit 14C)
- Cip2a (cell proliferation regulating inhibitor of protein phosphatase 2A)
- Tprn (taperin)
- Ppp4r4 (protein phosphatase 4, regulatory subunit 4)
- Myoz1 (myozenin 1)
- Ppp1r17 (protein phosphatase 1, regulatory subunit 17)
- Igfbp2 (insulin-like growth factor binding protein 2)
- Ppme1 (protein phosphatase methylesterase 1)
- Prr3 (proline-rich polypeptide 3)
- Ppp1r14d (protein phosphatase 1, regulatory inhibitor subunit 14D)
- Ppp1r8 (protein phosphatase 1, regulatory subunit 8)
- Pabir1 (PP2A A alpha (PPP2R1A) and B55A (PPP2R2A) interacting phosphatase regulator 1)
- Ppp1r14b (protein phosphatase 1, regulatory inhibitor subunit 14B)
- Ppp1r14a (protein phosphatase 1, regulatory inhibitor subunit 14A)
- Rcan1 (regulator of calcineurin 1)
- Ptn (pleiotrophin)
- Pabir2 (PABIR family member 2)
- Mgat5 (mannoside acetylglucosaminyltransferase 5)
- 2810408A11Rik (RIKEN cDNA 2810408A11 gene)
- Styxl1 (serine/threonine/tyrosine interacting-like 1)
- Ppp1r9b (protein phosphatase 1, regulatory subunit 9B)
- Tesc (tescalcin)
- Ppp1r1c (protein phosphatase 1, regulatory inhibitor subunit 1C)
- Anp32e (acidic nuclear phosphoprotein 32 family member E)
- Ppp1r1b (protein phosphatase 1, regulatory inhibitor subunit 1B)
- Hsp90b1 (heat shock protein 90, beta (Grp94), member 1)
- Lgals3 (lectin, galactose binding, soluble 3)
- Ywhab (tyrosine 3-monooxygenase/tryptophan 5-monooxygenase activation protein, beta polypeptide)
- Ppp1r11 (protein phosphatase 1, regulatory inhibitor subunit 11)
- Cabin1 (calcineurin binding protein 1)
- Ywhae (tyrosine 3-monooxygenase/tryptophan 5-monooxygenase activation protein, epsilon polypeptide)
- Cmya5 (cardiomyopathy associated 5)
- Ppp1r26 (protein phosphatase 1, regulatory subunit 26)
- Sbf1 (SET binding factor 1)
- Lmtk2 (lemur tyrosine kinase 2)
- Styx (serine/threonine/tyrosine interaction protein)
- Ensa (endosulfine alpha)
- Pabir3 (PABIR family member 3)
- Ppp1r10 (protein phosphatase 1, regulatory subunit 10)
- Ppp1r1a (protein phosphatase 1, regulatory inhibitor subunit 1A)
- Ctnnd1 (catenin delta 1)
- Cry2 (cryptochrome circadian regulator 2)
- Tmem225 (transmembrane protein 225)
- Smtnl1 (smoothelin-like 1)
- Ppp1r2 (protein phosphatase 1, regulatory inhibitor subunit 2)
- Trir (telomerase RNA component interacting RNase)
- Tiprl (TIP41, TOR signalling pathway regulator-like (S. cerevisiae))
- Sirpa (signal-regulatory protein alpha)

Exact source: GO:0019212
